Organism: Homo sapiens
Source: Enrichr library huMAP
Set type: proteins that physically interact with the named protein or belong to its complex
Resource: http://proteincomplexes.org/

Genes (11):
FBXO7 PSMA1 PSMA2 PSMA5 PSMA7 PSMB1 PSMB3 PSMB6 PSMB7 PSME4 PSMG4

Gene list: PSMG2
